decreased circulating thyroid-stimulating hormone level
Mus musculus, Mouse Genome Informatics, Mammalian Phenotype annotations of single-gene genotypes

reduced amount in the blood of the hormone that stimulates the growth and function of the thyroid gland

Identifier: MP:0005119
Synonyms: reduced circulating thyroid-stimulating hormone
Parent terms: is a decreased circulating pituitary hormone level; is a decreased thyroid-stimulating hormone level

Genes whose perturbation gives this phenotype (6):
- Cga (glycoprotein hormones, alpha subunit): Cga<tm1Sac>/Cga<tm1Sac> PMID:7544315
- Dio3 (deiodinase, iodothyronine type III): Dio3<tm1Stg>/Dio3<tm1Stg> PMID:16410833
- Igsf1 (immunoglobulin superfamily, member 1): Igsf1<tm1Zuk>/Y PMID:23143598
- Prop1 (paired like homeodomain factor 1): Prop1<df>/Prop1<df> PMID:7390396
- Trh (thyrotropin releasing hormone): Trh<tm1Mmt>/Trh<tm1Mmt> PMID:10628753
- Vgf (VGF nerve growth factor inducible): Vgf<tm1Srjs>/Vgf<tm1Srjs> PMID:10433265
